Organism: Homo sapiens
Source: Probes & Drugs

Targets (7):
- HSPB1 (heat shock protein family B (small) member 1): cellular pActivity 8.22
- LCK (LCK proto-oncogene, Src family tyrosine kinase): biochemical pActivity 5.3
- LYN (LYN proto-oncogene, Src family tyrosine kinase): biochemical pActivity 5.4
- MAPK11 (mitogen-activated protein kinase 11): inhibitor; biochemical pActivity 6.51
- MAPK14 (mitogen-activated protein kinase 14): inhibitor; biochemical pActivity 6.7; cellular pActivity 8.7
- MAPKAPK2 (MAPK activated protein kinase 2): inhibitor; biochemical pActivity 6.97
- RAF1 (Raf-1 proto-oncogene, serine/threonine kinase): biochemical pActivity 7.1

Compound: GW775610X
